# Edema, Cardiac

Organism: Homo sapiens
Source: Harmonizome dataset CTD Gene-Disease Associations
Set type: disease
Association: gene-disease associations by manual literature curation
Measurement: association by literature curation

Genes (386):
IFT122, AQP1, EGR1, IGF1, ACTB, HK2, DCN, MGLL, CYP11A1, STAR, GAS1, CEBPD, CALR, CYP17A1, HMGCR, CYP1B1, FN1, IER3, TGFB2, THY1, PGR, MYC, HMGCS1, SPP1, LBP,
PMAIP1, DHRS3, ALB, TP53, HMOX1, IGFBP3, KDR, AR, NDUFA13, ABCA1, BAX, GSTO1, CDC42, EPHA4, CYP1A1, ABCC3, CCND1, TFRC, NOX4, PRDX6, SLC40A1, DUSP1, BCL2, ESR1, ETV4,
IL4, PTGS2, HSPB1, SCPEP1, LHB, TPM1, GSR, MAPK8, CYP1A2, CASP9, MAPK9, CDKN1A, CASP3, FOS, MAPK3, ATF3, CHRNA4, GLUL, MAPK14, MAPK1, IL6, ANXA5, FOXA1, NPPB, SLC7A11,
ZBTB16, CHKA, ID1, NR1I2, CYP2E1, CYP19A1, INSIG1, PTPRF, TIMP1, EBP, ADD3, TTR, ENO1, PPP2CA, CTSB, GADD45A, CAT, ID2, NR3C1, CAV1, NQO1, CEBPG, PPARG, ENO3, FABP7,
SQSTM1, VCAM1, YWHAZ, TGIF1, CD86, ETS1, LHCGR, DMD, IL17RD, AHR, GCLC, SESN1, HSPD1, JUN, PITPNB, PDIA4, FBXO32, UGCG, LDLR, NTF3, UGDH, MME, FSHB, PDZD2, ABCC5,
ABCG1, DUSP5, HSPA8, SLC20A1, GPNMB, CCN2, MMP1, BHMT, JUNB, DDIT3, IL18, FGFR3, STAT1, GJA1, CD38, IFNG, CLU, CYP51A1, GAP43, SLC7A5, MAP3K5, RPS13, AKT1, FABP5, SREBF1,
CEBPB, CCNG2, PPARGC1A, KLF9, GHR, ALDH8A1, TENM3, ABCG2, TSHB, HNF4A, HES1, BHLHE40, APOA4, TSC22D3, DLG4, CCL2, MGP, CXCL8, MSMO1, NDUFS3, CDV3, THRA, DIO2, CDH2, PTPRN,
PHLDA1, IDI1, GRIN2B, TNFRSF12A, GSTA2, TNF, DNAJB11, SOD1, BMP4, DAP3, FRY, PAX8, SQLE, IL10, SLC2A2, GSTP1, IRF1, LOX, GADD45G, S100A9, ADAMTS5, ITGA1, ICAM1, JUND, SELP,
PIK3R1, CCL20, TSPAN8, SLC25A37, MAFF, FGF1, ARG1, ATP2A2, CDK1, NFE2L2, FZD4, LDHA, IRF6, SLCO3A1, GRINA, SULF1, IMPDH2, ANXA2, LRP8, ADM, TM7SF2, MMP9, NOS2, TGM2, GPRC5A,
BCL2L11, ASNS, TXN, ATP2B4, DCT, PSMC3, CASP7, NPY1R, ITGAM, DLAT, PDHA1, MGST1, PIK3R3, TGFB1, FZD2, GPX3, SLC2A4, IL1RN, PDLIM1, PLN, HSP90B1, HPSE, SFR1, CAST, PAK1,
AREG, NCF1, AXIN2, NPC2, SGK1, HSPA5, MYLIP, PNRC1, F3, COL1A1, PPIL6, PRMT1, IL12A, JUP, LYZ, LCN2, SLC7A2, HGF, CCL22, SOX17, POLD1, MAPT, GSTM3, ACSL5, GSTM1,
ARRB2, TF, LMCD1, DCLK1, IER2, DDIT4, FABP4, ACTG2, PCNA, CRABP2, FOXA2, PC, FOSL1, DFFA, HIF1A, SCD, PVR, OSMR, SAA1, NKX2-2, PTCH1, RSAD2, CIDEA, CXCL12, STAT3,
FAS, ADAM17, CP, IL1A, DUSP10, NFIA, COL5A1, STAT6, GFAP, IL2, IL1B, ABCC4, BCL3, BMP6, RFC3, EDN1, TXN2, F2RL1, ALDH1A3, HK1, BCAT1, MAP3K8, SETDB2, VASP, FHL2,
LEF1, ALDH1A2, WNT5A, SDC2, TNFRSF1A, AGT, GSTM2, HSPA4L, PRKCA, C1QB, COX4I2, MUC5AC, DUSP4, FEN1, ZEB1, POU5F1, MEF2C, NES, MTHFD2, NOP58, ATP5F1A, SPTBN1, NOS3, IPO13, MMP2,
ALDH6A1, RBP4, MAF, GATM, ACAT2, FKBP4, CD36, EIF5, FBN1, ACHE, SULT1A1, CD74, ATOH8, GDF15, IL5, H2AX, ERRFI1, NEFM, CHAC1, MPPED2, G6PD, LITAF, SLC1A3, APOE, TLR4,
GPAM, ANXA4, VIM, ACVR1B, BCL6, CFB, GRIA1, GTF3A, SMAD7, LMNB1, FADS1

Link: http://ctdbase.org/detail.go?type=disease&acc=MESH:D004489
